SOCS4 (Homo sapiens): relations recorded in MSigDB transcription factor motif sets

SOCS4 has its expression controlled by CREB1; ESRRA; GABPA; GABPB2; NRF1; RORA; SF1.